Disease: mitochondrial myopathy
Species: Homo sapiens
Database: Alliance of Genome Resources disease annotations
Description: A myopathy that is characterized by mitochondrial dysfunction.
Identifier: DOID:699
Synonyms: Luft's disease; Luft disease; megaconial myopathies; Megaconial Myopathy; Mitochondrial Myopathies; Pleoconial Myopathies
Parent terms: is a myopathy; is a Mitochondrial Cytopathy
Child terms with annotated genes: episodic mitochondrial myopathy with optic atrophy and reversible leukoencephalopathy (1); mitochondrial myopathy and ataxia (1); myopathy, lactic acidosis, and sideroblastic anemia (2); mitochondrial DNA depletion syndrome 11 (1); mitochondrial DNA depletion syndrome 12a (1); mitochondrial DNA depletion syndrome 12b (4); mitochondrial DNA depletion syndrome 14 (1); mitochondrial DNA depletion syndrome 15 (1); isolated mitochondrial myopathy (3); NARP syndrome (1); combined oxidative phosphorylation deficiency 3 (1); chronic progressive external ophthalmoplegia (15); mitochondrial encephalomyopathy (31); Mitochondrial DNA Depletion Syndrome, Hepatocerebral Form, Autosomal Recessive (1)
Evidence codes: IAGP association of genotype and phenotype; IEA electronic annotation; IEP expression pattern

Associated genes (14):
- ADCK2 (aarF domain containing kinase 2): implicated via orthology, IEA based on Adck2 (Mmu)
- COL15A1 (collagen type XV alpha 1 chain): implicated via orthology, IEA based on Mp (Dme)
- COL18A1 (collagen type XVIII alpha 1 chain): implicated via orthology, IEA based on Mp (Dme)
- COX10 (cytochrome c oxidase assembly factor heme A:farnesyltransferase COX10): implicated via orthology, IEA based on Cox10 (Mmu)
- DNA2 (DNA replication helicase/nuclease 2): implicated, IAGP PMID:23352259
- EYA1 (EYA transcriptional coactivator and phosphatase 1): marker, IEP PMID:23107834
- ISCU (iron-sulfur cluster assembly enzyme): implicated via orthology, IEA based on ISU1 (Sce), ISU2 (Sce)
- SLC25A31 (solute carrier family 25 member 31): implicated via orthology, IEA based on PET9 (Sce)
- SLC25A4 (solute carrier family 25 member 4): implicated via orthology, IEA based on PET9 (Sce) | implicated, IAGP PMID:16155110
- SLC25A5 (solute carrier family 25 member 5): implicated via orthology, IEA based on PET9 (Sce)
- SLC25A6 (solute carrier family 25 member 6): implicated via orthology, IEA based on PET9 (Sce)
- TIMM22 (translocase of inner mitochondrial membrane 22): implicated via orthology, IEA based on TIM22 (Sce)
- TRMT5 (tRNA methyltransferase 5): implicated via orthology, IEA based on TRM5 (Sce)
- TRMU (tRNA mitochondrial 2-thiouridylase): implicated, IAGP PMID:23625533

Further genes annotated to more specific terms (47):
POLG2, COX6B2, SDHB, SUCLA2, MSTO1, TMEM70, TOP3A, AIFM1, MT-CO3, YARS2, COA5, MGME1, RRM2B, COX15, COX6A1, RRM1, CHCHD10, PUS1, POLG, COA6, COX6A2, CHCHD2, FBXL4, TWNK, VARS2,
FDX2, MT-ND3, TYMP, MT-ND1, VARS1, MT-ATP6, CHCHD2P9, MTRFR, COX11, AQP4, MT-TL1, COX6B1, RNASEH1, MT-ND5, OPA1, MRM2, TSFM, SCO2, DGUOK, TK2, ATP7A, TFAM
